PKNOX1 (PBX/knotted 1 homeobox 1)
Homo sapiens, ChEA3 tissue library, muscle

Content: genes co-expressed with the factor in samples of this tissue

Co-expressed genes (300):
ZNF556, ABRAXAS1, ICOSLG, QTMAN, GMEB1, LRG1, ZNF7, CABP4, CEP112, GFOD2, ZNF136, HAUS3, C2CD3, TNFRSF9, ZNF791, CCDC150, GPALPP1, IL12RB1, AMN1, ZNF101, AC110926.4, NR5A2, NFX1, SLC35E3, NOM1,
RPS6KA5, RP11-624J6.2, CMSS1, RP11-551L14.4, ATP6V0A2, P2RX5-TAX1BP3, TMEM145, METTL2B, ZC3H12D, DNAAF1, NOL9, RP11-286N22.8, ZNF430, ZNF554, IGSF6, CCL22, ZNF506, TCF23, GINS3, CYP27C1, TAF8, IZUMO2, HES2, ZNF431, SH2D3A,
HCAR1, ARHGAP28, TSPAN10, SLC26A8, PABIR3, MIGA1, CA5A, GFI1B, TIPE1, FAAP24, PAAF1, LRRC57, HOOK3, CEACAM22P, ALG14, HAVCR2, RPH3A, DRAXIN, SLC22A2, ZNF665, NKAP, ZNF385C, GABPB2, THAP6, TMEM182,
NCMAP, CYP1A2, OR7D2, DISP2, NANOG, RP11-307A17.2, MSI2, AGXT, ZNF383, UPB1, SVOP, RP11-226E21.4, KCNB1, ZBTB25, MYT1L, ZNF100, CYP3A43, ZNF568, TFAP4, ZNF713, AC009060.1, ARPP21, RPS6P20, SPIB, ZNF716,
APOL4, C9orf85, LAIR1, FAM221A, ZNF660, RP1L1, ZNF555, IGHVII-30-43, CCDC198, SLC6A20, CHRNA7, YWHAQP5, SLC25A16, RP11-47I22.4, FAM227A, CYP4F8, PRSS40A, ZNF70, CACNA1A, DNAL1, RNF125, IDO2, RP11-339B9.1, AGBL3, HAP1,
DLG2, GABRR1, RBM28, ZBTB43, OLA1P2, ZNF788P, PNLIPRP1, TUBGCP4, AC010287.1, ZNF445, LILRA2, CTC-281F24.3, PDE6A, ZNF347, VAV1, FCAR, NTRK3, C2orf92, CCNB3P1, CHIT1, HELB, RP11-58E21.1, CTD-2521M24.4, DLEU1, PXMP4,
ZNF726, TSEN2, ZNF200, SPN, ZNF674, ZNF789, SLC5A5, FBXO43, TMEM52B, ABCC9, SSTR2, NAA25, C15orf40, SANBR, FSD1L, ANKRD44, ZNF891, CREG2, USP49, USP37, ZNF490, WDR31, RP11-111M22.2, NIBAN3, SMYD4,
IKZF3, ZNF26, ZNF283, LYPD5, XIAP, SLC27A5, FAM47E, TSLIG3C, PDZD7, PLEKHD1, AC156455.2, ZNF549, SLC13A5, INO80C, LRTOMT, MAP4K1, ADAMTSL3, WDR97, CNR2, ZNF844, KIR3DX1, RP5-1000K24.2, ESCO2, CCDC158, FAM153CP,
NUP88, PTH2R, AKR1B15, OLA1P3, AL354828.1, RP1-76C18.1, RP11-2I17.1, NWD1, STARD8, CCR4, NPFFR1, MLANA, GEN1, DHODH, TMEM236, RSPH10B2, ANXA13, LRRTM4, ZNF793, NLRP12, EML6, FBXO48, MAPKAPK5, CCDC90B, RP11-169L17.3,
CTD-3088G3.8, SLC35D4, KIAA1328, TTLL7, EFCAB11, C4BPB, AGO3, SPRYD4, ZNF483, ZNF527, URB1, AL049794.1, ZNF429, RP11-10O17.1, CTD-3006G17.2, HYKK, PARP6, SCLY, ZFP37, AC008072.1, ZBTB8A, C12orf76, EPC1, MRPS17P1, PPP5D1P,
ACBD7, SFXN2, IL40, MCF2L2, CHRNB4, RP11-9J18.1, SLC14A2, ELMOD1, LRRC74B, CDKL5, PSMG4, TMEM192, TVP23A, RP11-346I3.2, LPAL2, ADGRF1, MTCO1P25, MAS1, DNAH17, ANKLE1, TMC7, DZANK1, FUT2, RP11-809N15.3, ALG9,
MARVELD3, ZNF562, C2orf81, TTC7B, BCL2L14, RP11-44D5.1, AC073333.1, RHOH, NEDD4, GALR1, MYO15A, GSDMA, SGCD, ZNF264, POLR1G, RASEF, ATP9B, OTOA, MTPAP, HP, VENTXP4, ALG10B, GOSR1, SPC25, TRAPPC2
